Gene list: artemisinin CTD 00001499
Species: Homo sapiens
Database: Enrichr library DSigDB
Set type: genes related to a drug: targets, kinase assay hits, perturbation signatures and literature links
Resource: http://tanlab.ucdenver.edu/DSigDB/DSigDBv1.0/

Genes (21):
GSTA1 NFKB1 CHUK HTT IKBKB CYP2C19 ESR1 TDP1 CYP2B6 NR1I3 NR1I2 CYP1A2 ALDH1A1 NFKBIA DRD2 RELA GSTP1 ABCB1 CYP3A4 ABCC3 AR
